bcr
Homo sapiens, Harmonizome dataset Phosphosite Textmining Biological Term Annotations

breakpoint cluster region. A reciprocal translocation between chromosomes 22 and 9 produces the Philadelphia chromosome, which is often found in patients with chronic myelogenous leukemia. The chromosome 22 breakpoint for this translocation is located within the BCR gene. The translocation produces a fusion protein which is encoded by sequence from both BCR and ABL, the gene at the chromosome 9 breakpoint. Although the BCR-ABL fusion protein has been extensively studied, the function of the normal BCR gene product is not clear. The protein has serine/threonine kinase activity and is a GTPase-activating protein for p21rac. Two transcript variants encoding different isoforms have been found for this gene. [provided by RefSeq, Jul 2008] (NCBI Entrez Gene Database, 613)

Set type: biological term
Association: protein-biological term associations by occurrence of biological term in abstracts of publications describing phosphosite on protein
Measurement: association by text-mining

Genes (50):
BRAF RASGRP1 FCRL4 LPXN AFDN MAPK1 RASGRP3 TP53 RPS6KA5 CD79A CD40 FCGR2C LYN MAPK3 EZR DAPP1 INPP5D CD22 CHUK PLCG2 CREB1 MAPK14 FCGR2A CD19 MAPK8
NFKBIA CARD11 MAP4K1 STAP2 GP1BA SYK IBTK FCGR2B IKBKB FES RB1 AKT1 YWHAZ CD5 BCR YWHAQ LIME1 ABL1 HCLS1 RPS6KA1 STAT1 STAT3 BTK SH3BP2 BLNK
